Set: BL269 (MCM8)
Species: Homo sapiens
Database: Harmonizome dataset NURSA Protein Complexes
Set type: protein complex
Association: protein-protein complex associations by identification of protein in complex recovered using IP-MS
Measurement: protein complex by immuno-precipitation followed by mass spectrometry

Genes (179):
ABCC2, ABHD14B, ACTG1, ACTG2, ACTL6A, AIP, ANLN, ANXA2, API5, ATP6V1H, CCAR2, CCT2, CCT4, CCT6A, CCT7, CCT8, CD2BP2, CDC73, CKAP5, COASY, COP1, CPSF7, CTNND1, CTR9, DAB2,
DDX17, DDX19A, DDX21, DDX39A, DDX3X, DDX46, DDX5, DRG1, DSP, DYM, EDC4, EEF1A1, EEF1A2, EFHD2, EHBP1L1, EIF2B4, EIF4A1, EIF4A2, EIF4A3, ELAVL1, FBL, FEN1, FHL3, FLNA, FNBP4,
GAR1, GATAD2B, GRB10, GTF2I, HDAC1, HLTF, HNRNPH1, HNRNPK, HNRNPU, HSP90AA1, HSP90AB1, HSPA1B, HSPA1L, HSPA2, HSPA5, HSPA6, HSPA8, HSPB1, IQGAP1, KHDRBS1, KIF23, KIF2C, KIFC1, KPNA1, KPNB1,
LAS1L, LINC03042, LINGO2, LMNA, LMNB2, MAD1L1, MAGED2, MAP6, MATR3, MOB1A, MSH2, MSH6, MTA2, NDRG1, NELFB, NIBAN2, NMNAT1, NOLC1, NONO, NOP58, NSF, NUDC, NUMA1, NUP160, NUP93,
OXSR1, PAF1, PARP1, PCBP1, PCBP2, PCBP3, PDCD10, PDCD4, PDS5A, PFKP, PKP3, PLIN3, POLR1E, POLR2E, PRDX6, PRPF19, PRPF3, PRPF6, PRPH, PSMC1, PSMC2, PSMC6, PSMD2, PSMD4, PTBP1,
PUF60, RACGAP1, RAD50, RAVER1, RBBP7, RBM15, RBM25, RBM39, RBMX, RFC2, RFC3, RIF1, RPLP0, RPLP2, RPS3, RUVBL1, RUVBL2, SAR1A, SART1, SEPTIN10, SEPTIN2, SEPTIN7, SEPTIN9, SFPQ, SHCBP1,
SMARCD1, SMC1A, SMC3, SNRNP200, SNU13, STAT3, STAT5B, SULT1A3, SYMPK, TARDBP, TCOF1, TIAL1, TOP1, TOP1MT, TOP2A, TRIP13, TUBA1C, TUBA3E, TUBB, TUBB2A, TUBB4B, TUBB6, TUBB7P, U2AF1, U2SURP,
UBE2K, VIM, WIZ, WRNIP1
